positive regulation of actin nucleation
Homo sapiens, Harmonizome dataset GO Biological Process Annotations 2023

Any process that activates or increases the frequency, rate or extent of actin nucleation, the initial step in the formation of an actin filament in which actin monomers combine to form a new filament. (Gene Ontology, GO_0051127)

Link: http://amigo.geneontology.org/amigo/term/GO_0051127
Set type: biological process
Association: gene-biological process associations from curated gene annotations
Measurement: association by literature curation

Genes (11):
WASF3, BRK1, CYFIP1, FCHSD2, WASF1, GSN, NCKAP1, SCIN, WASF2, ABI2, WHAMM
